GO term: oxidoreductase activity
Species: Candida albicans SC5314
Database: Gene Ontology annotations
Description: Catalysis of an oxidation-reduction (redox) reaction, a reversible chemical reaction in which the oxidation state of an atom or atoms within a molecule is altered. One substrate acts as a hydrogen or electron donor and becomes oxidized, while the other acts as hydrogen or electron acceptor and becomes reduced.
Identifier: GO:0016491
Synonyms: redox activity
Parent terms: is a catalytic activity
Child terms with annotated genes: monooxygenase activity (31); steroid dehydrogenase activity (3); oxidoreductase activity, acting on CH-OH group of donors (82); oxidoreductase activity, acting on the CH-CH group of donors (29); oxidoreductase activity, acting on the CH-NH2 group of donors (11); oxidoreductase activity, acting on the CH-NH group of donors (16); oxidoreductase activity, acting on NAD(P)H (50); oxidoreductase activity, acting on other nitrogenous compounds as donors (1); oxidoreductase activity, acting on a sulfur group of donors (23); oxidoreductase activity, acting on a heme group of donors (12); oxidoreductase activity, acting on diphenols and related substances as donors (4); oxidoreductase activity, acting on peroxide as acceptor (16); oxidoreductase activity, acting on single donors with incorporation of molecular oxygen (10); oxidoreductase activity, acting on paired donors, with incorporation or reduction of molecular oxygen (54); oxidoreductase activity, acting on superoxide radicals as acceptor (8); oxidoreductase activity, acting on metal ions (22); oxidoreductase activity, acting on CH or CH2 groups (7); oxidoreductase activity, acting on the aldehyde or oxo group of donors (18); dioxygenase activity (25)
Aspect: molecular function
Evidence codes: IBA biological aspect of ancestor; IDA direct assay; IEA electronic annotation; IGI genetic interaction; IMP mutant phenotype; ISS sequence or structural similarity; NAS non-traceable author statement; TAS traceable author statement

Genes annotated directly (8):
- CAALFM_CR09110CA (cytochrome-b5 reductase): enables, IEA; ISS PMID:12419804
- CSH1 (Csh1p): enables, TAS PMID:15215138
- DIT2 (putative cytochrome): enables, IDA PMID:18663031
- FRE10 (Fre10p): enables, IMP PMID:16849796
- GRE2 (Gre2p): enables, NAS PMID:11532938
- IFD6 (Ifd6p): enables, TAS PMID:15215138
- TSC13: enables, IGI with SGD:S000002173 PMID:20949076
- YAH1 (adrenodoxin): enables, NAS PMID:15387822

Genes annotated directly: enables, IEA (117):
ALD6 CAALFM_CR00710CA CAALFM_C400610WA CFL4 CAALFM_C702010CA MCR1 CAALFM_C403190WA FMA1 CAALFM_CR10140WA PUT2 CAALFM_CR07170WA FOX2 CPD2 CAALFM_CR06870CA FDH3 CAALFM_C203530WA CAALFM_CR08310CA CAALFM_C304350CA FRE9 GPD1 CAALFM_C303570CA CBR1 CAALFM_CR09100CA SCS7 PST3
CAALFM_C114430CA CAALFM_CR07300WA HOM6 CAALFM_C306860CA GPD2 RNR22 SUR2 CAALFM_C104430CA CAALFM_C204480WA CAALFM_C110840CA CAALFM_C502690WA GUT2 ARH2 PRO2 CAALFM_C505140WA CAALFM_C305080WA CR_06070W_A CAALFM_C700430WA CAALFM_C105990CA ETR1 CAALFM_C111290WA GND1 OSM2 GLT1 SOU2
FRE3 CAALFM_C604410CA CFL5 EBP7 ILV5 CAALFM_C400380WA ZTA1 CAALFM_C100410CA ECM17 ADH2 CAALFM_C103440CA CAALFM_C602480WA CAALFM_C603880WA CAALFM_C703350CA IFE1 CAALFM_C302070CA CAALFM_C106720CA OYE22 DOT5 CAALFM_C307330WA CAALFM_C703030WA CAALFM_C701150WA CAALFM_C200400CA CAALFM_C208100WA AYR2
CAALFM_C201540WA CAALFM_C305640WA OSM1 CAALFM_C206890CA XYL2 ADH5 ALD5 YCP4 CAALFM_C111020WA GRE3 FRP2 FET99 IFR2 CAALFM_C111530CA CAALFM_CR00380WA FET31 DAO1 AYR1 CAALFM_C111770CA MDH1-1 CFL2 AIF1 CAALFM_C601420CA IFE2 OYE23
CAALFM_CR03300CA SDH12 AHP2 RNR21 MRF1 FET33 CAALFM_C303470WA CAALFM_C406280CA SDH1 DAO2 MDH1-3 MSC7 IFR1 OYE2 YMX6 IFG3 OYE32

Genes annotated directly: enables, IEA; IBA (7):
CAALFM_C200840WA, CAALFM_C205570CA, CAALFM_C402040WA, CBP1, MET10, NDE1, YIM1

Genes annotated directly: enables, IBA (12):
- CAALFM_C401510WA (oxidoreductase)
- CAALFM_C502740WA (oxidoreductase)
- CAALFM_C602560WA (uncharacterized protein)
- CAALFM_CR07250CA (uncharacterized protein)
- CAALFM_CR07820WA (uncharacterized protein)
- CAALFM_CR07940WA (uncharacterized protein)
- COQ6 (putative N,N-dimethylaniline monooxygenase)
- ERG11 (sterol 14-demethylase)
- ERG5 (C-22 sterol desaturase)
- FAD2 (Fad2p)
- FAD3 (Fad3p)
- RIP1 (ubiquinol--cytochrome-c reductase catalytic subunit)

Shown not to apply (1):
- CAALFM_CR06620WA (uncharacterized protein): enables, IBA

Further genes annotated to more specific terms (235):
ADH1 ADH3 ADH4 AHP1 ALI1 ALK2 ALK6 ALK8 ALO1 AMO1 AMO2 AOX1 AOX2 ARA1 ARD ARG5,6 ARO1 BNA4 CAALFM_C100630WA CAALFM_C101040WA CAALFM_C101190CA CAALFM_C101300WA CAALFM_C102030CA CAALFM_C102270CA CAALFM_C103870CA
CAALFM_C105750CA CAALFM_C107630WA CAALFM_C108610CA CAALFM_C109020WA CAALFM_C109780CA CAALFM_C111100WA CAALFM_C111890WA CAALFM_C200110WA CAALFM_C200180CA CAALFM_C201230WA CAALFM_C201630WA CAALFM_C201690WA CAALFM_C202230CA CAALFM_C202420CA CAALFM_C205060CA CAALFM_C205130WA CAALFM_C205560WA CAALFM_C206350CA CAALFM_C206710WA CAALFM_C207250CA CAALFM_C207290WA CAALFM_C207840WA CAALFM_C208850CA CAALFM_C209500WA CAALFM_C209860CA
CAALFM_C210070WA CAALFM_C210460CA CAALFM_C301540WA CAALFM_C301850WA CAALFM_C305840WA CAALFM_C400260WA CAALFM_C402570CA CAALFM_C402690WA CAALFM_C404360WA CAALFM_C404720WA CAALFM_C405390WA CAALFM_C406360CA CAALFM_C406710WA CAALFM_C407040WA CAALFM_C500800CA CAALFM_C500810CA CAALFM_C501290CA CAALFM_C501560CA CAALFM_C501960CA CAALFM_C502920WA CAALFM_C503770CA CAALFM_C504120CA CAALFM_C504180WA CAALFM_C504340WA CAALFM_C504530WA
CAALFM_C602800WA CAALFM_C603240WA CAALFM_C603600CA CAALFM_C701050WA CAALFM_C701720WA CAALFM_C702080WA CAALFM_C702130WA CAALFM_C703780CA CAALFM_C704310CA CAALFM_CR00220WA CAALFM_CR01810CA CAALFM_CR04870CA CAALFM_CR05440WA CAALFM_CR08920WA CAT1 CCP1 CDG1 CFL1 CFL11 CM_00220W CM_00230W CM_00240W CM_00250W COB COX1
COX15 COX2 COX3a COX3b COX5 COX9 CYB2 DES1 DFG10 DFR1 DLD1 DLD2 DUS4 EBP1 ERG1 ERG24 ERG25 ERG251 ERG26 ERG27 ERG3 ERG4 ERO1 ERV1 FAS1
FDH1 FESUR1 FET3 FET34 FMO1 FMO2 FRE7 FRP1 GCV1 GCV2 GCY1 GDH2 GDH3 GLR1 GOR1 GPX1 GPX2 GPX3 GPX31 GRP1 GRP2 GRX1 GRX3 GTT13 HEM13
HEM14 HIS4 HMG1 HMX1 HOM2 HPD1 HQD2 IDH1 IDH2 IDP1 IDP2 IFK2 IFM3 IMH3 KGD1 KSR1 LEU2 LPD1 LPG20 LYS1 LYS12 LYS2 LYS9 MAE1 MDH1
MET13 MET16 MET8 MIA40 MIS11 MIS12 MXR1 NAD1 NAD2 NAD3 NAD4 NAD4L NAD5 NAD6 NCP1 NDH51 NUC2 OFD1 OLE1 OLE2 PDA1 PDB1 PDX3 POX1 POX1-3
PRO3 PRX1 PST1 PST2 PUT1 PXP2 RNR1 RNR3 SDH2 SER33 SLD1 SMM1 SOD1 SOD2 SOD3 SOD4 SOD5 SOD6 SOU1 SPS20 SSP96 TDH3 TRP99 TRR1 TRX1
TSA1 TSA1B TTR1 TYR1 UGA2 URA1 YHB1 YHB4 YHB5 ZWF1
